# Hyperthyroxinemia

Organism: Homo sapiens
Source: Harmonizome dataset DisGeNET Gene-Disease Associations
Set type: disease
Association: gene-disease associations curated from genetic association studies
Measurement: genetic association by data aggregation from genome-wide association and other genetic association studies

Genes (13):
ADH5, ALB, ALDH1L1, DIO1, GC, HCCS, OXA1L, PORCN, SACM1L, SERPINA7, SHBG, TTR, TXNRD2

Link: https://www.disgenet.org/browser/0/1/0/C0020551
